Organism: Saccharomyces cerevisiae S288C
Source: Saccharomyces Genome Database phenotype annotations

Genes whose perturbation gives this phenotype (8):
- EXO1 (Rad2 family nuclease EXO1): activation, classical genetics, alpha-factor, pronounced increase in the quantity of sumoylated Rad52p after DNA damage in G1 arrested cells PMID:23122649; activation, classical genetics, alpha-factor, pronounced increase in the quantity of sumoylated Rfa1p after DNA damage in G1 arrested cells PMID:23122649
- MEC3 (Mec3p): null, classical genetics, partial increase in the quantity of sumoylated Rfa1p after DNA damage PMID:23122649
- MMS1 (Mms1p): null, classical genetics, alpha-factor block release, persistent phosphorylation during recovery from DNA damage PMID:17989249
- RAD17 (Rad17p): null, classical genetics, partial increase in the quantity of sumoylated Rfa1p after DNA damage PMID:23122649
- RAD24 (Rad24p): null, classical genetics, partial increase in the quantity of sumoylated Rfa1p after DNA damage PMID:23122649
- RAD9 (chromatin-binding protein RAD9): null, classical genetics, pronounced increase in the quantity of sumoylated Rad52p after DNA damage PMID:23122649; null, classical genetics, pronounced increase in the quantity of sumoylated Rfa2p after DNA damage PMID:23122649; null, classical genetics, pronounced increase in the quantity of sumoylated Rfa1p after DNA damage in G1 arrested cells PMID:23122649
- RTT101 (cullin RTT101): null, classical genetics, alpha-factor block release, persistent phosphorylation during recovery from DNA damage PMID:17989249
- SLX5 (SUMO-targeted ubiquitin ligase complex subunit SLX5): null, classical genetics, increase in the mono- and polysumoylation of Btn2p during replication stress in MMS treated cells PMID:38615096

Phenotype: protein/peptide modification: increased (methyl methanesulfonate)
Parent terms: is a protein/peptide modification: increased
